GO term: regulation of plasminogen activation
Species: Homo sapiens
Database: Gene Ontology annotations
Description: Any process that modulates the rate, frequency or extent of plasminogen activation. Plasminogen activation is the process in which plasminogen is processed to plasmin.
Identifier: GO:0010755
Parent terms: is a regulation of protein processing
Regulates: regulates plasminogen activation
Child terms with annotated genes: positive regulation of plasminogen activation (9); negative regulation of plasminogen activation (7)
Aspect: biological process
Evidence codes: ISS sequence or structural similarity; NAS non-traceable author statement

Genes annotated directly (3):
- PLAUR (plasminogen activator, urokinase receptor): involved in, NAS PMID:3920216
- PLAU (plasminogen activator, urokinase): involved in, NAS PMID:3920216
- RUNX1 (RUNX family transcription factor 1): acts upstream of or within, ISS

Complexes and other annotated entities (1):
- uPA-uPAR complex: involved in, NAS PMID:3920216

Further genes annotated to more specific terms (15):
ANXA2 ANXA2P2 CLEC3B CTSZ ENO1 F12 HPN MELTF PLAT PLGRKT S100A10 SERPINE1 SERPINE2 SERPINF2 THBS1
